Organism: Homo sapiens
Source: Harmonizome dataset Pathway Commons Protein-Protein Interactions
Set type: interacting protein
Association: protein-protein associations from low-throughput or high-throughput protein-protein interaction data
Measurement: association by data aggregation

Genes (7):
- KRTAP4-12 (keratin associated protein 4-12)
- CEP44 (centrosomal protein 44)
- MDFI (MyoD family inhibitor)
- MTUS2 (microtubule associated scaffold protein 2)
- BEX3 (brain expressed X-linked 3)
- SLC2A4 (solute carrier family 2 member 4)
- CCDC85B (coiled-coil domain containing 85B)

Set: CCDC116
coiled-coil domain containing 116.  (NCBI Entrez Gene Database, 164592)
Link: http://www.ncbi.nlm.nih.gov/gene/164592
